disease by infectious agent
Rattus norvegicus, Alliance of Genome Resources disease annotations

A disease that is the consequence of the presence of pathogenic microbial agents, including pathogenic viruses, pathogenic bacteria, fungi, protozoa, multicellular parasites, and aberrant proteins known as prions.

Identifier: DOID:0050117
Synonyms: communicable disease; communicable diseases; infection; infections; infectious disease; infectious diseases
Parent terms: is a disease
Child terms with annotated genes: parasitic infectious disease (235); Pelvic Infection (9); Intraabdominal Infections (24); Bacterial Infections and Mycoses (656); viral infectious disease (615)
Further genes annotated only to more specific terms: 919
Evidence codes: IEA electronic annotation; IEP expression pattern

Associated genes (6):
- Ercc5 (ERCC excision repair 5, endonuclease): implicated via orthology, IEA based on ERCC5 (Hsa)
- Mbl2 (mannose binding lectin 2): implicated via orthology, IEA based on MBL2 (Hsa)
- Serpind1 (serpin family D member 1): implicated via orthology, IEA based on SERPIND1 (Hsa)
- Foxp3 (forkhead box P3): marker, IEP PMID:22141756
- Irak4 (interleukin-1 receptor-associated kinase 4): implicated via orthology, IEA based on IRAK4 (Hsa)
- Fgf2 (fibroblast growth factor 2): implicated via orthology, IEA based on FGF2 (Hsa)
